GO term: regulation of collateral sprouting
Species: Caenorhabditis elegans
Database: Gene Ontology annotations
Description: Any process that modulates the frequency, rate or extent of collateral sprouting.
Identifier: GO:0048670
Parent terms: is a regulation of developmental growth; is a regulation of axonogenesis; is a regulation of extent of cell growth
Regulates: regulates collateral sprouting
Child terms with annotated genes: negative regulation of collateral sprouting (2)
Aspect: biological process
Evidence codes: IMP mutant phenotype

Genes annotated directly (1):
- kin-20 (Casein kinase I isoform delta): involved in, IMP PMID:31910362

Further genes annotated to more specific terms (2):
png-1, clec-38
